Organism: Homo sapiens
Source: Enrichr library HuBMAP ASCTplusB augmented 2022
Set type: marker genes of a cell type
Resource: https://hubmapconsortium.github.io/ccf-asct-reporter/

Genes (102):
- GIMAP6 (GTPase, IMAP family member 6)
- WDFY4 (WDFY family member 4)
- VSIG4 (V-set and immunoglobulin domain containing 4)
- MS4A14 (membrane spanning 4-domains A14)
- P2RY14 (purinergic receptor P2Y14)
- SLCO2B1 (solute carrier organic anion transporter family member 2B1)
- FPR3 (formyl peptide receptor 3)
- MPEG1 (macrophage expressed 1)
- CCL14 (C-C motif chemokine ligand 14)
- MRGPRX2 (MAS related GPR family member X2)
- GGTA1P
- ARHGEF15 (Rho guanine nucleotide exchange factor 15)
- P2RX1 (purinergic receptor P2X 1)
- FCGR2B (Fc gamma receptor IIb)
- CD93 (CD93 molecule)
- CCL13 (C-C motif chemokine ligand 13)
- SELE (selectin E)
- CLEC5A (C-type lectin domain containing 5A)
- GPR34 (G protein-coupled receptor 34)
- FOLR2 (folate receptor beta)
- XCR1 (X-C motif chemokine receptor 1)
- C7 (complement C7)
- TLR8 (toll like receptor 8)
- KL (klotho)
- MMRN1 (multimerin 1)
- CLEC10A (C-type lectin domain containing 10A)
- LCE2B (late cornified envelope 2B)
- PSAPL1 (prosaposin like 1)
- CD1C (CD1c molecule)
- ADGRF5 (adhesion G protein-coupled receptor F5)
- AVPR1A (arginine vasopressin receptor 1A)
- F13A1 (coagulation factor XIII A chain)
- CMA1 (chymase 1)
- CPA3 (carboxypeptidase A3)
- MRC1 (mannose receptor C-type 1)
- TAL1 (TAL bHLH transcription factor 1, erythroid differentiation factor)
- CCL21 (C-C motif chemokine ligand 21)
- CD34 (CD34 molecule)
- STAB1 (stabilin 1)
- SCARA5 (scavenger receptor class A member 5)
- SPARCL1 (SPARC like 1)
- PECAM1 (platelet and endothelial cell adhesion molecule 1)
- GPIHBP1 (glycosylphosphatidylinositol anchored high density lipoprotein binding protein 1)
- PKHD1L1 (PKHD1 like 1)
- PLVAP (plasmalemma vesicle associated protein)
- SOX17 (SRY-box transcription factor 17)
- CD1A (CD1a molecule)
- CYBB (cytochrome b-245 beta chain)
- ACKR1 (atypical chemokine receptor 1 (Duffy blood group))
- FABP4 (fatty acid binding protein 4)
- SERPINA12 (serpin family A member 12)
- LILRB5 (leukocyte immunoglobulin like receptor B5)
- MS4A4A (membrane spanning 4-domains A4A)
- SELP (selectin P)
- RNASE6 (ribonuclease A family member 6)
- RERGL (RERG like)
- MS4A7 (membrane spanning 4-domains A7)
- TPSAB1 (tryptase alpha/beta 1)
- MNDA (myeloid cell nuclear differentiation antigen)
- C1QB (complement C1q B chain)
- CD163 (CD163 molecule)
- UNC93A (unc-93 homolog A)
- HDC (histidine decarboxylase)
- TPSB2 (tryptase beta 2)
- GIMAP8 (GTPase, IMAP family member 8)
- SUCNR1 (succinate receptor 1)
- CCL19 (C-C motif chemokine ligand 19)
- TMEM273 (transmembrane protein 273)
- CILP (cartilage intermediate layer protein)
- P2RY13 (purinergic receptor P2Y13)
- LYVE1 (lymphatic vessel endothelial hyaluronan receptor 1)
- FCGR2C (Fc gamma receptor IIc (gene/pseudogene))
- FGD5 (FYVE, RhoGEF and PH domain containing 5)
- SIGLEC1 (sialic acid binding Ig like lectin 1)
- CTSG (cathepsin G)
- IRF8 (interferon regulatory factor 8)
- FLG2 (filaggrin 2)
- CD209 (CD209 molecule)
- RNASE1 (ribonuclease A family member 1, pancreatic)
- TDRD10 (tudor domain containing 10)
- BMX (BMX non-receptor tyrosine kinase)
- VWF (von Willebrand factor)
- PDPN (podoplanin)
- AIF1 (allograft inflammatory factor 1)
- CDH5 (cadherin 5)
- CLDN5 (claudin 5)
- MYCT1 (MYC target 1)
- DIPK2B (divergent protein kinase domain 2B)
- CD1E (CD1e molecule)
- MS4A6A (membrane spanning 4-domains A6A)
- FCER1A (Fc epsilon receptor Ia)
- C1QA (complement C1q A chain)
- C1QTNF7 (C1q and TNF related 7)
- LILRB2 (leukocyte immunoglobulin like receptor B2)
- HPGDS (hematopoietic prostaglandin D synthase)
- C1QC (complement C1q C chain)
- ATP13A5 (ATPase 13A5)
- RAMP3 (receptor activity modifying protein 3)
- APLNR (apelin receptor)
- FHL5 (four and a half LIM domains 5)
- COL6A5 (collagen type VI alpha 5 chain)
- TMEM132C (transmembrane protein 132C)

Gene list: Endothelial Cell Of Lymphatic vessel - Skin
